Pestalotiopsis fici W106-1: curated Gene Ontology annotations
Source: UniProt-GOA
Evidence codes: EXP inferred from experiment; IDA direct assay; ISS sequence or structural similarity

secondary metabolite biosynthetic process (biological process, GO:0044550)
- ptaM (Flavin-dependent halogenase ptaM): acts upstream of or within, IDA PMID:24302702

cell surface (cellular component, GO:0009986)
- PFICI_06862 (Laccase PFICI_06862): located in, ISS
- PfmaD (Multicopper oxidase PfmaD): located in, ISS

endosome (cellular component, GO:0005768)
- Pfmaj (Scytalone dehydratase PfmaJ): located in, ISS

extracellular region (cellular component, GO:0005576)
- PfmaD: located in, ISS

flavin-dependent halogenase activity (molecular function, GO:0140907)
- ptaM: enables, IDA PMID:24302702

scytalone dehydratase activity (molecular function, GO:0030411)
- Pfmaj: enables, EXP PMID:31116900

tetrahydroxynaphthalene reductase activity (molecular function, GO:0047039)
- PfmaG (Tetrahydroxynaphthalene reductase PfmaG): enables, EXP PMID:31116900
